Organism: Homo sapiens
Source: miEAA, NPInter mature

microRNAs (6):
hsa-miR-30d-3p, hsa-miR-3180-3p, hsa-miR-338-3p, hsa-miR-138-2-3p, hsa-miR-3173-3p, hsa-miR-1227-3p

microRNA set: FKTN
